# positive regulation of vasoconstriction

Organism: Homo sapiens
Source: Harmonizome dataset GO Biological Process Annotations 2023
Set type: biological process
Association: gene-biological process associations from curated gene annotations
Measurement: association by literature curation

Any process that activates or increases the frequency, rate or extent of vasoconstriction. (Gene Ontology, GO_0045907)

Genes (13):
- FGG (fibrinogen gamma chain)
- SMTNL1 (smoothelin like 1)
- ADRA1D (adrenoceptor alpha 1D)
- F2R (coagulation factor II thrombin receptor)
- FGA (fibrinogen alpha chain)
- FGB (fibrinogen beta chain)
- TRPM4 (transient receptor potential cation channel subfamily M member 4)
- AVPR1B (arginine vasopressin receptor 1B)
- AVPR1A (arginine vasopressin receptor 1A)
- TBXA2R (thromboxane A2 receptor)
- OXTR (oxytocin receptor)
- CAV1 (caveolin 1)
- AVPR2 (arginine vasopressin receptor 2)

Link: http://amigo.geneontology.org/amigo/term/GO_0045907
